Organism: Macaca mulatta
Source: Gene Ontology annotations
Aspect: cellular component
Evidence codes: IBA biological aspect of ancestor; IEA electronic annotation

Genes annotated directly (4):
- CNTFR: part of, IEA; IBA
- IL6R (interleukin 6 receptor): part of, IEA
- IL6ST (interleukin 6 cytokine family signal transducer): part of, IEA
- LIFR (LIF receptor subunit alpha): part of, IBA; IEA

GO term: ciliary neurotrophic factor receptor complex
A protein complex that acts as a receptor for the cytokine ciliary neurotrophic factor (CNTF). In humans the receptor complex is a hexamer composed of two molecules each of CNTF and CNTFR and one molecule each of gp130 and LIFR.
Identifier: GO:0070110
Parent terms: is a plasma membrane signaling receptor complex
